SOST
Homo sapiens, miEAA, miRTarBase mature

microRNAs (3):
hsa-miR-218-5p, hsa-miR-335-5p, hsa-miR-204-5p
